glomerulosclerosis
Xenopus laevis, Alliance of Genome Resources disease annotations

A glomerulonephritis that is characterized by hardening of the glomerulus in the kidney.

Identifier: DOID:0050851
Parent terms: is a renal fibrosis; is a glomerulonephritis
Child terms with annotated genes: focal segmental glomerulosclerosis (38)
Evidence codes: IEA electronic annotation

Associated genes (3):
- hbegf.L (heparin-binding EGF-like growth factor L homeolog): implicated via orthology, IEA based on HBEGF (Hsa)
- hbegf.S (heparin-binding EGF-like growth factor S homeolog): implicated via orthology, IEA based on HBEGF (Hsa)
- pla2g7.L (phospholipase A2 group VII L homeolog): implicated via orthology, IEA based on PLA2G7 (Hsa)

Further genes annotated to more specific terms (37):
actn4.L, actn4.S, anxa5.L, anxa5.S, cd2ap.L, cd2ap.S, crb2.L, crb2.S, hspb1.L, hspb1.S, inf2.L, inf2.S, myo1e.2.L, myo1e.L, myo1e.S, nphs2.L, nphs2.S, nr3c1.L, nr3c1.S, pax2.L, pax2.S, plce1.L, plce1.S, ppp3ca.L, ppp3ca.S,
ppp3cb.L, ppp3cb.S, rap1gap.L, rap1gap.S, shh.L, shh.S, tmem63c.L, trim8.L, trim8.S, trpc6.L, trpc6.S, vwf.L
